ZC3H8 (zinc finger CCCH-type containing 8) (part 3 of 3)
Homo sapiens, GTRD 20.06

Method: at least one ChIP-seq meta-cluster of the factor in the promoter, -1000 to +100 bp from the transcription start site

Bound genes, continued:
NGEF, NGFR, NHEJ1, NHERF1, NHP2, NIF3L1, NIFK-AS1, NIP7, NIPSNAP1, NIPSNAP2, NIT2, NKAPD1, NKIRAS1, NKPD1, NKX6-1, NLE1, NLK, NLRC5, NLRP12, NLRX1, NME1, NME1-NME2, NME2, NME3, NME6,
NMNAT1, NMNAT2, NMRAL1, NMT1, NMT2, NMU, NNMT, NOAZFP, NOCT, NOL12, NOL7, NOL8, NOL9, NOLC1, NOP10, NOP2, NOP53, NOP56, NOP58, NOP9, NORAD, NOSIP, NOTCH2P1, NOX4, NOXA1,
NOXO1, NPAS1, NPHP4, NPLOC4, NPM1, NPPB, NPR3, NPTN, NPTX2, NPW, NPY1R, NQO1, NQO1-DT, NQO2, NR1H2, NR1H3, NR1H4, NR1I2, NR2C2, NR2C2AP, NR2E3, NR2F1, NR2F1-AS1, NR2F2, NR3C2,
NR6A1, NRAV, NRBP1, NRF1, NRM, NRN1L, NSA2, NSD1, NSD2, NSD3, NSFL1C, NSL1, NSMCE1, NSMCE1-DT, NSMCE2, NSRP1, NSUN4, NSUN6, NT5C, NT5DC3, NT5DC4, NT5E, NTAN1, NTAQ1, NTHL1,
NTMT1, NTPCR, NTSR1, NUBP1, NUBP2, NUBPL, NUCB1, NUCB1-AS1, NUDCD1, NUDCD3, NUDT1, NUDT15, NUDT16-DT, NUDT16L2P, NUDT18, NUDT19, NUDT19P5, NUDT2, NUDT6, NUF2, NUFIP1, NUFIP2, NUMA1, NUP107, NUP133,
NUP153, NUP155, NUP188, NUP205, NUP214, NUP35, NUP37, NUP42, NUP43, NUP85, NUP88, NUP93, NUSAP1, NUTM1, NXPH1, OARD1, OAS3, OASL, OAZ3, OBI1, OCIAD1, ODAD1, ODAD2, ODAD3, ODAD4,
ODR4, OGA, OGDH, OGFR, OGFRL1, OGT, OIP5, OLFM1, OLFM2, OLFML2B, OMA1, OPA1, OPA3, OPHN1, OPTN, OR13E1P, OR51A6P, OR51B5, OR5J2, ORAI3, ORMDL3, OSBP, OSBP2, OSBPL5, OSBPL6,
OSER1, OSER1-DT, OSGEPL1, OSGEPL1-AS1, OSGIN1, OSMR, OSR1, OTUD3, OTUD6B, OTUD6B-AS1, OTX1, OVCA2, OVOL2, OXA1L, OXA1L-DT, OXR1, OXSR1, P3H3, P3H4, P4HA2, P4HB, P4HTM, PA2G4, PABIR1, PABIR3,
PABPC1, PABPC1L, PABPC4, PABPN1, PACRGL, PACS1, PACSIN3, PADI1, PADI4, PAEP, PAGR1, PAIP1, PALB2, PALLD, PALM, PALS1, PALS2, PANK1, PANK2, PANK3, PAPLN, PAPOLA, PAPSS2, PAQR4, PAQR5,
PAQR5-DT, PARD6A, PARG, PARK7, PARN, PARP16, PARP2, PARP3, PARP6, PARS2, PART1, PARVG, PASK, PATL2, PAX6, PAXBP1, PBK, PBRM1, PBX1, PBX4, PCBP1, PCBP1-AS1, PCBP2, PCBP3, PCCA,
PCCB, PCDH1, PCDHB9, PCED1A, PCGF3-AS1, PCID2, PCLAF, PCM1, PCMTD1, PCNA, PCNP, PCNT, PCNX3, PCP4, PCSK5, PCYOX1, PCYT1A, PCYT2, PDAP1, PDCD11, PDCD2L, PDCD6, PDCL, PDE11A, PDE1C,
PDE2A, PDE4A, PDE4C, PDE6D, PDE6G, PDE7A, PDE7B-AS1, PDGFA, PDGFRA, PDIA5, PDIA6, PDK1, PDLIM2, PDLIM7, PDP1, PDP2, PDSS2, PDXDC1, PDXP, PDXP-DT, PDZD11, PDZD8, PDZD9, PEAK1, PEAR1,
PEBP4, PECAM1, PECR, PEF1, PELO, PEMT, PER1, PER2, PERP, PES1, PET100, PEX10, PEX11G, PEX13, PEX19, PEX2, PEX5, PEX6, PEX7, PFAS, PFDN4, PFDN6, PFKFB1, PFKFB2, PFKFB4,
PFKM, PGAM1, PGAM5, PGAP3, PGAP4, PGBD4, PGGT1B, PGK1P2, PGLS-DT, PGM1, PGM2, PGM2L1, PGPEP1, PGS1, PHB1, PHB2, PHC1, PHC2, PHETA2, PHF12, PHF19, PHF20, PHF23, PHF5A, PHF8,
PHIP, PHLDB1, PHLDB2, PHOSPHO2, PHPT1, PHRF1, PHYH, PHYKPL, PI3, PIBF1, PICALM, PICK1, PIDD1, PIERCE2, PIEZO1, PIF1, PIGB, PIGBOS1, PIGC, PIGK, PIGL, PIGM, PIGN, PIGS, PIGT,
PIGU, PIGV, PIH1D1, PIH1D2, PIK3C2B, PIK3CA, PIK3CA-DT, PIK3CD, PIK3IP1, PIK3R2, PIK3R4, PIKFYVE, PIM1, PIN1, PINK1, PINLYP, PIP4K2C, PIP4P1, PIP5K1A, PIP5K1B, PIP5KL1, PIPOX, PISD, PITHD1, PITPNA-AS1,
PITPNB, PITX1-AS1, PITX3, PIWIL2, PJA2, PKD2, PKIB, PKM, PKN1, PKN3, PLA2G4A, PLA2G4C, PLA2G4D, PLA2G6, PLAA, PLAC9P1, PLAU, PLAUR, PLB1, PLBD2, PLCB3, PLCB4, PLCD1, PLCXD2, PLD1,
PLD3, PLEC, PLEK2, PLEKHA4, PLEKHA5, PLEKHA8, PLEKHA8P1, PLEKHB2, PLEKHG1, PLEKHG2, PLEKHG5, PLEKHG6, PLEKHH1, PLEKHH3, PLEKHJ1, PLEKHM1, PLEKHM3, PLGRKT, PLK1, PLK2, PLK4, PLOD1, PLOD3, PLPP5, PLPP6,
PLXDC1, PLXNB1, PLXNC1, PMAIP1, PMEL, PMEPA1, PMFBP1, PMM1, PMPCA, PNISR, PNKD, PNN, PNO1, PNP, PNPLA4, PNPLA6, PNPLA8, PNPO, PNPT1, POC1B-GALNT4, POC5, PODXL, POF1B, POFUT2, POFUT3,
POFUT4, POGLUT1, POGLUT2, POLA2, POLD3, POLDIP3, POLG, POLG-DT, POLG2, POLI, POLL, POLQ, POLR1A, POLR1B, POLR1E, POLR1F, POLR1G, POLR1H, POLR1HASP, POLR2H, POLR2I, POLR2J4, POLR2K, POLR2M, POLR3C,
POLR3D, POLR3F, POLR3GL, POMT2, POP1, POP4, POP7, POR, PORCN, POT1, POU2F1, POU2F3, PPAN, PPAN-P2RY11, PPARD, PPAT, PPCDC, PPEF1, PPFIBP1, PPIA, PPIAP68, PPIE, PPIF, PPIG, PPIH,
PPIL3, PPM1A, PPM1F, PPM1H, PPM1J, PPM1L, PPM1M, PPOX, PPP1CB, PPP1CC, PPP1R12A, PPP1R12C, PPP1R13L, PPP1R15A, PPP1R18, PPP1R1B, PPP1R1C, PPP1R21, PPP1R26-AS1, PPP1R2C, PPP1R35, PPP1R35-AS1, PPP1R37, PPP1R3B, PPP1R3B-AS1,
PPP1R3F, PPP1R7, PPP1R9B, PPP2CB, PPP2R1A, PPP2R2B-IT1, PPP2R5A, PPP2R5B, PPP2R5E, PPP3R1, PPP4R3B, PPP4R3B-DT, PPP4R4, PPP5C, PPP5D1P, PPP6R1, PPP6R2, PPRC1, PPWD1, PRADC1, PRAG1, PRAME, PRAME-AS, PRANCR, PRCC,
PRCD, PRCP, PRDM15, PRDM4, PRDX5, PRDX6, PREB, PRELID1, PRELID2, PRELID3A, PREP, PREPL, PREX1, PRICKLE1, PRIM2, PRKACA, PRKACB, PRKAG2, PRKCE, PRKCH, PRKCI, PRKCQ-AS1, PRKCSH, PRKD2, PRKDC,
PRKG1-AS1, PRKRIP1, PRMT1, PRMT3, PRMT7, PRND, PRO1804, PROCR, PROSER3, PRP4K, PRPF18, PRPF19, PRPF31, PRPF4, PRPF40A, PRPF40B, PRPF6, PRPF8, PRPSAP1, PRPSAP2, PRR14, PRR25, PRR3, PRR36, PRR5,
PRR5-ARHGAP8, PRR9, PRRC2A, PRRC2C, PRRG2, PRRT2, PRRT4, PRSS16, PRSS23, PRSS30P, PRSS48, PRSS54, PRSS8, PRX, PSD3, PSEN2, PSIP1, PSMA1, PSMA3, PSMA3-AS1, PSMA6, PSMB1, PSMB3, PSMB4, PSMB5,
PSMB6, PSMB7, PSMB8, PSMB9, PSMC1, PSMC2, PSMC3, PSMC4, PSMC5, PSMC6, PSMD1, PSMD10, PSMD11, PSMD13, PSMD2, PSMD3, PSMD5, PSMD8, PSME3, PSORS1C1, PSPC1, PSPH, PSRC1, PSTK, PSTPIP2,
PTBP1, PTCD1, PTCD3, PTCH1, PTDSS1, PTER, PTGER4, PTGES, PTGES3, PTGR1, PTGS1, PTH1R, PTK2, PTK2B, PTMA, PTMS, PTP4A1, PTP4A2, PTPA, PTPN1, PTPN13, PTPN14, PTPN18, PTPN22, PTPN23,
PTPN23-DT, PTPN4, PTPRE, PTPRG, PTPRJ, PTRH1, PTRH2, PTRHD1, PUM1, PUM3, PUS10, PUS3, PUS7L, PVT1, PWP1, PXK, PYGL, PYM1, PYY, QPCT, QPCTL, QRICH1, QSOX2, QTGAL, QTRT1,
QTRT2, R3HCC1, R3HDM1, R3HDML, RAB11A, RAB11B, RAB11B-AS1, RAB11FIP2, RAB11FIP4, RAB11FIP5, RAB12, RAB14, RAB17, RAB1B, RAB26, RAB27A, RAB28, RAB30-DT, RAB37, RAB3A, RAB3B, RAB3D, RAB3IP, RAB3IP-DT, RAB4B,
RAB5A, RAB5B, RAB5C, RAB5IF, RAB6A, RAB7A, RABAC1, RABEPK, RABGAP1L-DT, RAC2, RACGAP1, RACK1, RAD18, RAD21, RAD23A, RAD50, RAD51, RAD51-AS1, RAD51AP1, RAD51B, RAD52, RAD54B, RAD54L, RAD9A, RADIL,
RADX, RAET1E, RAET1K, RAF1, RAI14, RALGAPA1, RALGAPB, RALGDS, RALGPS2, RALYL, RAMP1, RANBP10, RANBP2, RANBP6, RAP1A, RAP1B, RAP1GAP, RAP1GAP2-AS1, RAPGEF6, RAPGEFL1, RARA, RARG, RARS1, RASGEF1C, RASGRF1,
RASGRP2, RASGRP3, RASGRP4, RASSF8-AS1, RAVER1, RB1, RB1-DT, RBBP8, RBFOX2, RBKS, RBL1, RBL2, RBM10, RBM12, RBM12B, RBM12B-DT, RBM14, RBM15, RBM15-AS1, RBM19, RBM22, RBM23, RBM27, RBM27-POU4F3, RBM39,
RBM42, RBM43, RBM45, RBM47, RBM48, RBM4B, RBM6, RBM7, RBMX2, RBP7, RBPJ, RBPMS, RBSN, RC3H2, RCAN1, RCAN3, RCBTB2, RCC1, RCC2-AS1, RCC2P4, RCHY1, RCL1, RCN1, RCOR2, RDH10-AS1,
RDH11, RDH13, RDH5, RECQL, REELD1, RELCH, RERE, RESF1, RESP18, RETREG2, REV1, REV3L, REXO4, REXO5, RFC2, RFC3, RFC4, RFK, RFT1, RFX1, RFX2, RFX3, RGL2, RGS17, RGS2,
RGS20, RGS3, RGS4, RGS5, RGS6, RHBDD2, RHBDD3, RHEB, RHOBTB2, RHOBTB3, RHOC, RHOF, RHPN1, RHPN1-AS1, RIDA, RIF1, RIMKLB, RIMOC1, RIOK2, RIPK1, RIPOR1, RIPOR3-AS1, RITA1, RLF, RMI2,
RMND1, RMP24P1, RMP64, RMRP, RN7SK, RN7SKP167, RN7SKP175, RN7SKP192, RN7SKP235, RN7SKP275, RN7SKP276, RN7SKP57, RN7SL118P, RN7SL125P, RN7SL265P, RN7SL322P, RN7SL346P, RN7SL375P, RN7SL382P, RN7SL45P, RN7SL521P, RN7SL525P, RN7SL598P, RN7SL720P, RN7SL784P,
RN7SL834P, RNA5SP146, RNA5SP158, RNA5SP21, RNA5SP248, RNA5SP255, RNA5SP375, RNA5SP429, RNA5SP435, RNASEK, RNASEK-C17orf49, RND1, RND2, RND3, RNF113A, RNF121, RNF123, RNF125, RNF126, RNF128, RNF13, RNF130, RNF139, RNF139-DT, RNF141,
RNF145, RNF167, RNF185, RNF187, RNF20, RNF207, RNF212, RNF213, RNF213-AS1, RNF214, RNF216P1, RNF224, RNF25, RNF26, RNF34, RNF39, RNF40, RNF44, RNF6, RNF7, RNFT1, RNFT1-DT, RNGTT, RNPS1, RNU1-136P,
RNU1-22P, RNU1-74P, RNU1-8P, RNU11, RNU2-17P, RNU2-37P, RNU2-52P, RNU4-20P, RNU4-41P, RNU4-62P, RNU4-64P, RNU4-78P, RNU5A-1, RNU6-1006P, RNU6-1160P, RNU6-117P, RNU6-1231P, RNU6-1276P, RNU6-1300P, RNU6-176P, RNU6-2, RNU6-231P, RNU6-431P, RNU6-446P, RNU6-511P,
RNU6-682P, RNU6-794P, RNU6-817P, RNU6-826P, RNU6-841P, RNU6-9, RNU6ATAC, RNU6ATAC11P, RNU6ATAC29P, RNU7-1, RNU7-11P, RNU7-14P, RNU7-194P, RNU7-61P, RNVU1-1, RNVU1-14, RNVU1-15, RNVU1-2, RNVU1-21, RNVU1-26, RNVU1-27, RNVU1-28, RNVU1-2A, RNVU1-3, RNVU1-34,
RNVU1-4, RNVU1-6, RNY4, RO60, ROGDI, ROR2, RPAIN, RPE, RPEL1, RPF1, RPF2, RPGRIP1L, RPH3A, RPIA, RPL10, RPL10P15, RPL10P8, RPL11, RPL12, RPL13, RPL14, RPL15, RPL17P4, RPL18, RPL21,
RPL21P61, RPL21P86, RPL22L1, RPL23, RPL23A, RPL23AP50, RPL23AP81, RPL23AP89, RPL24, RPL27, RPL27A, RPL28, RPL29, RPL30, RPL32, RPL34, RPL34-DT, RPL34P3, RPL34P4, RPL35, RPL36, RPL36A, RPL36A-HNRNPH2, RPL36AL, RPL37,
RPL37A, RPL37A-DT, RPL37P19, RPL37P7, RPL38, RPL39P28, RPL41, RPL5, RPL5P16, RPL7A, RPL7L1, RPL7L1P2, RPL9, RPL9P18, RPLP0P12, RPLP0P2, RPLP1, RPLP2, RPN1, RPP14, RPP25L, RPP38-DT, RPPH1, RPRD1A, RPRD2,
RPRM, RPS11, RPS12, RPS13, RPS13P4, RPS15, RPS15A, RPS15AP11, RPS16, RPS17, RPS17P7, RPS19, RPS2, RPS20, RPS20P28, RPS21, RPS21-DT, RPS23P1, RPS26, RPS26P59, RPS27, RPS27L, RPS29, RPS2P37, RPS2P46,
RPS3, RPS3A, RPS3AP18, RPS5, RPS6, RPS6KA1, RPS6KA5, RPS6KB2, RPS6P14, RPS7, RPS8, RPS9, RPSAP71, RPTOR, RPUSD2, RPUSD3, RPUSD4, RRAGC-DT, RRBP1, RRM1, RRM2, RRP12, RRP15, RRP1B, RRP36,
RRP8, RRP9, RRS1, RRS1-DT, RSKR, RSL1D1, RSL24D1, RSPH1, RSPH1-DT, RSPH14, RSPH9, RSPO1, RSPO2, RSRC1, RSRC2, RSU1, RTBDN, RTEL1, RTEL1-TNFRSF6B, RTF1, RTF2, RTKN, RTL10, RTL9, RTN4,
RTTN, RUBCN, RUFY1, RUNX3, RUSC1, RUSC2, RUSF1, RUVBL1-AS1, RUVBL2, RWDD1, RXRB, S100A1, S100A10, S100A11, S100A13, S100A14, S100A16, S100A2, S100A3, S100A5, S100A6, S100PBP, S1PR1, SAAL1, SACM1L,
SAE1, SAFB, SAFB2, SAMD14, SAMTOR, SAP18, SAP30BP, SAP30BP-AS1, SARAF, SARS2, SART1, SART3, SASS6, SAT1, SAT2, SATB2, SAV1, SAXO5, SBDS, SBF2-AS1, SBK1, SCAF11, SCAMP2, SCAMP3, SCAP,
SCARB2, SCARNA2, SCAT8, SCFD2, SCG2, SCLT1, SCLY, SCMH1, SCML4, SCN3A, SCN4B, SCNN1A, SCO1, SCP2, SCPEP1, SCTR-AS1, SCUBE1, SCYL3, SDAD1, SDC1, SDCBP2, SDCBP2-AS1, SDF2L1, SDHAF4, SDHAP2,
SDK2, SDR39U1, SDSL, SEC14L1, SEC22B, SEC23B, SEC23IP, SEC24C, SEC31A, SEC31B, SEC61A1, SEC61G, SEC61G-DT, SEC62, SECISBP2, SECISBP2L, SEH1L, SELENOH, SELENOK, SELENOM, SELENOP, SELENOW, SEMA3B, SEMA3D, SEMA4A,
SEMA4B, SEMA4D, SEMA4G, SEMA6A, SENP1, SENP3, SENP5, SENP7, SEPHS1, SEPTIN12, SEPTIN2, SEPTIN7, SEPTIN7-DT, SEPTIN7P13, SEPTIN7P2, SEPTIN8, SEPTIN9, SERF2, SERGEF, SERPINA2, SERPINA5, SERPINB5, SERPINB8, SERPINB8P1, SERPINE1,
SERPINE3, SERTAD1, SERTAD3, SESN1, SET, SETD3, SETD4, SETD9, SETDB1, SETDB2, SF1, SF3A2, SF3A3, SF3B1, SF3B3, SF3B5, SF3B6, SFI1, SFPQ, SFR1, SFTA1P, SFXN4, SGCB, SGK1, SGK3,
SGO1, SGO2, SGPL1, SGSM1, SGSM2, SGTA, SGTB, SH2B1, SH2D3A, SH2D3C, SH3BGRL3, SH3BP1, SH3BP2, SH3BP4, SH3BP5, SH3BP5L, SH3GL1, SH3GL3, SH3PXD2A-AS1, SH3PXD2B, SH3RF1, SH3RF2, SH3TC1, SH3YL1, SHANK1,
SHANK2, SHARPIN, SHB, SHBG, SHC1, SHC4, SHF, SHISA5, SHKBP1, SHLD1, SHMT2, SHOC2, SHPK, SHQ1, SIDT2, SIGLEC10, SIGLECL1, SIKE1, SIL1, SIN3B, SINHCAF, SIPA1, SIPA1L3, SIRAL1, SIRT2,
SIRT3, SIRT4, SIRT7, SIVA1, SIX3, SIX3-AS1, SKA1, SKAP1, SKP1, SKP2, SLC11A2, SLC12A4, SLC12A6, SLC12A8, SLC12A9, SLC13A3, SLC14A1, SLC14A2, SLC16A3, SLC16A5, SLC16A7, SLC17A5, SLC18B1, SLC19A2, SLC1A1,
SLC1A3, SLC1A5, SLC20A2, SLC22A11, SLC22A15, SLC22A4, SLC22A5, SLC24A1, SLC25A1, SLC25A11, SLC25A17, SLC25A21, SLC25A24, SLC25A25, SLC25A26, SLC25A27, SLC25A3, SLC25A32, SLC25A36, SLC25A39, SLC25A40, SLC25A42, SLC25A45, SLC25A51, SLC25A6P6,
SLC27A3, SLC27A5, SLC28A3-AS1, SLC29A1, SLC29A2, SLC2A2, SLC2A5, SLC30A3, SLC30A4, SLC30A5, SLC30A6, SLC30A6-DT, SLC30A9, SLC31A1, SLC33A1, SLC35A3, SLC35A4, SLC35A5, SLC35C1, SLC35E1, SLC35F3, SLC35F4, SLC36A1, SLC36A4, SLC37A2,
SLC37A3, SLC38A1, SLC38A10, SLC38A12, SLC38A2, SLC38A3, SLC38A6, SLC38A7, SLC39A1, SLC39A10, SLC39A11, SLC39A13, SLC39A3, SLC39A4, SLC39A6, SLC39A7, SLC39A9, SLC3A2, SLC41A1, SLC41A3, SLC43A1, SLC43A2, SLC44A1, SLC44A2, SLC44A4,
SLC47A2, SLC49A3, SLC49A4, SLC4A11, SLC4A1AP, SLC4A2, SLC4A3, SLC4A8, SLC4A9, SLC50A1, SLC51A, SLC52A3, SLC5A4-AS1, SLC60A1, SLC67A1, SLC6A20, SLC71A2, SLC7A11, SLC7A6OS, SLC7A7, SLC8B1, SLC9A1, SLC9A3P2, SLCO2B1, SLCO3A1,
SLCO5A1, SLCO5A1-AS1, SLEAR, SLF1, SLFN12, SLFNL1, SLIRP, SLMAP, SLX4IP, SLX9, SMAD3, SMAD7, SMARCA1, SMARCA5, SMARCAD1, SMARCAD1-DT, SMARCC2, SMARCD2, SMARCE1, SMBD1P, SMC2, SMC3, SMC4, SMC6, SMCHD1,
SMDT1, SMG1P5, SMG5, SMG6, SMG7, SMG7-AS1, SMG8, SMG9, SMIM12, SMIM14, SMIM14-DT, SMIM15P2, SMIM26, SMIM30, SMIM5, SMNDC1, SMOX, SMPD4, SMTN, SMU1, SMUG1, SMURF1, SMYD5, SNAP23, SNAP25-AS1,
SNAPC1, SNHG15, SNHG17, SNHG20, SNHG21, SNHG25, SNHG26, SNHG29, SNHG31, SNHG32, SNHG5, SNHG7, SNHG8, SNIP1, SNN, SNORA13, SNORA14B, SNORA17A, SNORA17B, SNORA21, SNORA24, SNORA25B, SNORA48, SNORA50C, SNORA57,
SNORA70, SNORA70J, SNORA73B, SNORA78, SNORA7A, SNORA80B, SNORA9, SNORC, SNORD10, SNORD101, SNORD104, SNORD118, SNORD12C, SNORD13, SNORD15A, SNORD35A, SNORD42B, SNORD46, SNORD48, SNORD49A, SNORD50B, SNORD54, SNORD55, SNORD65, SNORD67,
SNORD73B, SNORD95, SNRNP200, SNRNP35, SNRNP70, SNRPA, SNRPB, SNRPB2, SNRPD2, SNRPF, SNRPF-DT, SNRPG, SNTG2, SNU13, SNUPN, SNW1, SNX1, SNX10, SNX14, SNX15, SNX16, SNX17, SNX21, SNX33, SNX5,
SNX8, SOCS3, SOCS4, SOCS5, SOD2, SON, SORBS1, SORBS2, SORL1, SOX12, SOX2-OT, SOX6, SOX9-AS1, SP1, SP100, SP110, SP2, SP3, SPA17, SPACA3, SPACA5, SPAG4, SPAG5, SPAG7, SPAG9,
SPATA12, SPATA17, SPATA20, SPATA24, SPATA2L, SPATA33, SPATC1, SPATS2L, SPC24, SPC25, SPDL1, SPECC1, SPEF1, SPEF2, SPEG, SPG11, SPHK1, SPHK2, SPIC, SPINDOC, SPINT1, SPINT1-AS1, SPINT2, SPIRE1, SPMIP2,
SPMIP8, SPMIP9, SPOCD1, SPOCK1, SPOCK2, SPOUT1, SPRED1, SPRED2, SPRED3, SPRY1, SPRYD4, SPSB1, SPSB3, SPTAN1, SPTBN2, SPTBN4, SPTLC1, SPTLC3, SPTSSA, SPTY2D1, SRA1, SRD5A3-AS1, SREBF1, SREBF2, SREK1,
SREK1IP1, SRFBP1, SRI, SRP14, SRP19, SRP54, SRP68, SRP72, SRP9, SRPK2, SRPRA, SRRM1, SRRM2, SRRM2-AS1, SRRM5, SRRT, SRSF1, SRSF11, SRSF12, SRSF3, SRSF6, SRSF7, SSB, SSBP1, SSNA1,
SSPN-AS1, SSR1, SSR3, SSRP1, SSU72, SSU72-AS1, ST13P17, ST20, ST20-MTHFS, ST3GAL1, ST3GAL2, ST6GALNAC6, ST6GALNAC6-1, ST7L, STARD10, STARD13, STARD4, STARD6, STAT1, STAT3, STAT4, STAT5A, STC2, STIL, STIM1,
STK17A, STK25, STK32A, STK35, STK36, STK38L, STMN1, STMN3, STOML2, STON1, STON1-GTF2A1L, STOX1, STPG4, STRA6, STRADA, STRIP1, STRN3, STT3A, STT3A-AS1, STT3B, STUB1, STX16, STX16-NPEPL1, STX1A, STX3,
STX4, STX8, STXBP1, STXBP2, STXBP3, STXBP4, STYK1, SUCLA2, SUCLA2-AS1, SUCLG1, SUCLG2-DT, SUCO, SUDS3, SUFU, SUGCT, SUGP1, SUGP2, SULF2, SULT1C2, SULT2B1, SUMF2, SUMO3, SUN5, SUOX, SUPT16H,
SUPT4H1, SUPT5H, SUPT7L, SUPV3L1, SURF6, SUSD1, SUSD4, SUSD6, SUZ12, SVIL, SVIL-AS1, SWAP70, SWI5, SWT1, SYAP1, SYBU, SYN2, SYN3, SYNCRIP, SYNE1, SYNE4, SYNGR2, SYNGR4, SYS1, SYS1-DBNDD2,
SYT12, SYT17, SYT7, SYT8, SYTL1, SYTL2, SZRD1, SZT2, TAB3, TACC2, TACC3, TACSTD2, TADA3, TAF1, TAF10, TAF11, TAF12, TAF13, TAF1A-AS1, TAF1B, TAF2, TAF3, TAF4, TAF5, TAF6,
TAF8, TAFA2, TAGAP-AS1, TANGO6, TANK, TAOK1, TAP2, TAPBP, TARBP2, TARM1, TARS1, TARS2, TAS2R5, TAS2R60, TATDN1, TATDN2, TATDN3, TBC1D10A, TBC1D10B, TBC1D12, TBC1D14, TBC1D15, TBC1D19, TBC1D2, TBC1D23,
TBC1D25, TBC1D29P, TBC1D31, TBC1D4, TBC1D8B, TBC1D9, TBCA, TBCB, TBCC, TBCCD1, TBCD, TBCEL, TBCK, TBL1X, TBL3, TBP, TBX18, TBX21, TBX3, TBX6, TCAIM, TCAM1P, TCEA1, TCEA2, TCEAL8,
TCEANC2, TCERG1, TCF25, TCF3, TCF7, TCFL5, TCHP, TCP1, TCP11L1, TCTN2, TCTN3, TDG, TDRD10, TDRKH, TDRKH-AS1, TEAD4, TEC, TEDC1, TEDC2, TEFM, TEKT3, TEN1, TENM4, TENT2, TENT5A,
TENT5B, TEPSIN, TERF1, TERF2, TES, TEX10, TEX26-AS1, TEX26-AS2, TFAP2A, TFAP2C, TFB1M, TFCP2, TFDP2, TFIP11, TFIP11-DT, TFPT, TFR2, TFRC, TG, TGFBI, TGM2, TGM5, TGS1, THAP1, THAP10,
THAP11, THAP2, THAP3P1, THAP5, THAP6, THAP8, THAP9, THAP9-AS1, THBS3, THBS3-AS1, THBS4-AS1, THOC5, THOC6, THOC7, THPO, THRA, THUMPD1, THUMPD3, THYN1, TIA1, TICRR, TIGIT, TIMM10, TIMM22, TIMM23B,
TIMM29, TIMM44, TIMM50, TIMM9, TIMP2, TINAGL1, TINF2, TIPRL, TJAP1, TJP2, TJP3, TK2, TLCD1, TLCD3B, TLCD4, TLCD4-RWDD3, TLDC2, TLE3, TLK1, TLK2, TLL2, TLN1, TLR1, TLR6, TLX1,
TLX1NB, TM7SF2, TM9SF4, TMA16, TMA7B, TMBIM1, TMC1, TMC5-AS1, TMC6, TMC7, TMC8, TMCC2, TMCO2, TMCO4, TMED1, TMED2, TMEM105, TMEM109, TMEM115, TMEM132A, TMEM134, TMEM143, TMEM144, TMEM14C, TMEM150A,
TMEM158, TMEM160, TMEM161B, TMEM161B-DT, TMEM167A, TMEM167B, TMEM167B-DT, TMEM168, TMEM170A, TMEM179B, TMEM181, TMEM190, TMEM192, TMEM198, TMEM198B, TMEM205, TMEM208, TMEM209, TMEM216, TMEM229B, TMEM234, TMEM238, TMEM242, TMEM245, TMEM248,
TMEM259, TMEM265, TMEM266, TMEM267, TMEM272, TMEM273, TMEM37, TMEM39A, TMEM39B, TMEM40, TMEM41B, TMEM44, TMEM45A, TMEM50B, TMEM52, TMEM59, TMEM63B, TMEM63C, TMEM69, TMEM70, TMEM71, TMEM74B, TMEM78, TMEM79, TMEM87A,
TMEM9, TMEM92, TMEM94, TMF1, TMPO-AS1, TMPRSS13, TMPRSS3, TMPRSS4, TMSB4XP4, TMTC1, TMTC2, TMUB2, TMX3, TNFAIP1, TNFAIP2, TNFRSF10A-DT, TNFRSF10B, TNFRSF10C, TNFRSF10D, TNFRSF1A, TNFRSF21, TNFRSF8, TNFSF9, TNIK, TNK2,
TNKS, TNNC2, TNNT2, TNPO1, TNPO2, TNPO3, TNRC6B, TNRC6C-AS1, TNS2, TNS2-AS1, TNS3, TOE1, TOGARAM1, TOM1, TOM1L2, TOMM40, TOMM40L, TOMM5, TOMM7, TOMM70, TONSL, TOP1, TOP1MT, TOP2A, TOP3A,
TOP3B, TOR1A, TOR1AIP1, TOR1AIP2, TOR1B, TOR2A, TOR4A, TP53, TP53BP1, TP53INP1, TP53INP2, TPCN1, TPD52L2, TPGS1, TPI1, TPI1P2, TPK1, TPM2, TPP1, TPP2, TPR, TPRG1, TPRKB, TPT1, TRA2A,
TRA2B, TRABD, TRAF2, TRAF3, TRAF3IP2, TRAF5, TRAJ43, TRAJ44, TRAK1, TRANK1, TRAPPC10, TRAPPC12, TRAPPC2B, TRAPPC2L, TRAPPC6A, TRAPPC8, TRAV5, TRBC1, TRBV13, TRBV14, TRBV23OR9-2, TRBV7-9, TRGV7, TRIAP1, TRIB1,
TRIB2, TRIM15, TRIM2, TRIM22, TRIM25, TRIM26, TRIM28, TRIM29, TRIM31, TRIM35, TRIM39, TRIM41, TRIM46, TRIM5, TRIM52, TRIM69, TRIM72, TRIML1, TRIO, TRIP11, TRIP12, TRIP13, TRIP4, TRIP6, TRMT1,
TRMT10A, TRMT10B, TRMT10C, TRMT11, TRMT112, TRMT13, TRMT1L, TRMT2A, TRMT44, TRMT5, TRMT6, TRMT61A, TRNAU1AP, TROAP, TRPV6, TRUB1, TSACC, TSC1, TSC2, TSC22D1, TSC22D3, TSEN15, TSEN54, TSFM, TSKS,
TSKU, TSKU-AS1, TSLIG2, TSLIG3B, TSNAXIP1, TSPAN1, TSPAN10, TSPAN12, TSPAN16, TSPAN18, TSPAN18-AS1, TSPAN31, TSPAN33, TSPAN4, TSPAN5, TSPAN6, TSPEAR-AS1, TSPOAP1-AS1, TSPYL4, TSR1, TSSC4, TSTD2, TTC1, TTC14, TTC14-DT,
TTC16, TTC17, TTC19, TTC21B, TTC22, TTC27, TTC28-AS1, TTC31, TTC32, TTC33, TTC4, TTC41P, TTC5, TTC6, TTF1, TTF2, TTI1, TTI2, TTL, TTLL1, TTLL11, TTLL3, TTLL5, TUBA1B, TUBA1C,
TUBA4A, TUBA4B, TUBA8, TUBB, TUBB3, TUBB4B, TUBE1, TUBGCP4, TUBGCP6, TUFM, TUFT1, TUSC2, TUT1, TWNK, TXLNA, TXNDC11, TXNDC15, TXNDC16, TXNDC17, TXNL1, TXNL4B, TXNRD1, TYMS, TYRO3, TYW1,
TYW5, U2SURP, U2SURP-AS1, U73169.1, UACA, UBA1, UBA5, UBA52, UBAC1, UBAC2, UBAC2-AS1, UBAP1, UBAP1L, UBAP2L, UBASH3B, UBB, UBC, UBE2B, UBE2C, UBE2E1, UBE2E3, UBE2G1, UBE2H, UBE2L3, UBE2Q1,
UBE2R2, UBE2V1, UBE2W, UBE2Z, UBE4A, UBE4B, UBIAD1, UBL7, UBLCP1, UBOX5, UBP1, UBQLN4, UBR4, UBR7, UBTD1, UBXN6, UCA1, UCHL3, UCHL5, UCP3, UEVLD, UFD1, UFL1, UFM1, UFSP1,
UFSP2, UGGT1, UGGT2, UGT8, UIMC1, UMODL1, UNC119, UNC119B, UNK, UNKL, UPF1, UPF3A, UQCC1, UQCC3, UQCC4, UQCC6, UQCR11, UQCRC1, UQCRC2, UQCRH, UQCRQ, URAHP, UROD, USE1, USF1,
USP15, USP16, USP19, USP2, USP21, USP22, USP24, USP3-AS1, USP30, USP31, USP36, USP39, USP42, USP43, USP44, USP48, USP5, USP50, USP53, USP54, USP6NL-AS1, USP8, USPL1, UST, UTP11,
UTP14A, UTP15, UTP18, UTP23, UTP25, UTP3, UTP6, UVRAG, UVSSA, VAMP4, VAMP8, VARS2, VASP, VCF1, VCF2, VCL, VCP, VCPIP1, VDAC2, VDR, VEGFA, VESTAR, VEZF1, VEZT, VILL,
VIM, VIM-AS1, VIPAS39, VIPR1, VMA22, VOPP1, VPS13A, VPS13B, VPS13B-DT, VPS13C, VPS13D, VPS25, VPS26A, VPS33A, VPS35L, VPS37A, VPS37B, VPS37C, VPS41, VPS45, VPS4B, VPS50, VPS51, VPS51P1, VPS52,
VPS53, VPS9D1-AS1, VRK1, VRK3, VTA1, VTCN1, VTI1A, VTRNA1-2, VTRNA1-3, VWA5A, VWA5B2, VWA7, WARS2-AS1, WASHC2A, WASHC2C, WASHC2FP, WASHC3, WASHC5, WBP1, WBP11, WBP2, WBP2NL, WDCP, WDHD1, WDR1,
WDR11, WDR11-DT, WDR12, WDR18, WDR20, WDR24, WDR3, WDR33, WDR36, WDR37, WDR38, WDR43, WDR44, WDR45B, WDR46, WDR5, WDR53, WDR54, WDR6, WDR62, WDR7, WDR74, WDR75, WDR77, WDR81,
WDR83, WDR83OS, WDR89, WEE1, WEE2-AS1, WFDC21P, WFDC3, WFDC5, WHAMM, WHR1, WIPI1, WIZ, WLS, WNT10B, WNT2B, WNT5B, WRAP53, WSB2, WSCD1, WTAP, WWC1, WWOX, WWP2, WWTR1-AS1, XAB2,
XBP1, XIAP, XKR4-AS1, XKR9, XPC, XPNPEP1, XPO1, XPO6, XPO7, XRCC1, XRCC4, XRCC5, XRN1, XRRA1, XTBD1, XXYLT1, XYLT1, XYLT2, YAF2, YAP1, YARS1, YARS2, YBX1, YBX3, YIF1A,
YIPF2, YIPF6, YJU2, YJU2B, YME1L1, YPEL2, YPEL5, YTHDC1, YTHDF1, YTHDF3, YWHAE, YWHAQ, YWHAZ, YY1AP1, Y_RNA, Z82214.1, Z82244.2, Z93930.2, Z95114.4, Z97205.1, Z98752.4, Z98949.3, Z99572.1, Z99774.1, ZAR1L,
ZBBX, ZBED11, ZBED3, ZBED3-AS1, ZBED5, ZBED5-AS1, ZBED8L, ZBP1, ZBTB11, ZBTB16, ZBTB20, ZBTB21, ZBTB22, ZBTB35, ZBTB37, ZBTB38, ZBTB40, ZBTB41, ZBTB48, ZBTB5, ZBTB6, ZBTB7B, ZC2HC1A, ZC3H12A, ZC3H13,
ZC3H14, ZC3H3, ZC3H4, ZC3H6, ZC3H7A, ZC3HC1, ZCCHC4, ZCCHC8, ZCCHC9, ZCWPW1, ZDHHC1, ZDHHC12, ZDHHC18, ZDHHC5, ZDHHC6, ZDHHC7, ZEB1, ZEB1-AS1, ZFAND3, ZFAND4, ZFAND5, ZFAS1, ZFC3H1, ZFHX2, ZFHX3-AS1,
ZFP36L1, ZFP36L2, ZFP37, ZFP57, ZFP62, ZFPL1, ZFTRAF1, ZFYVE1, ZFYVE26, ZFYVE27, ZGRF1, ZHX3, ZIC4, ZKSCAN2, ZKSCAN4, ZKSCAN8, ZMAT2, ZMIZ1-AS1, ZMPSTE24, ZMYM2, ZMYM4, ZMYM6, ZMYND10, ZMYND8, ZNF100,
ZNF101, ZNF106, ZNF112, ZNF114, ZNF121, ZNF133, ZNF143, ZNF143-AS1, ZNF146, ZNF16, ZNF165, ZNF169, ZNF175, ZNF180, ZNF182, ZNF184, ZNF189, ZNF19, ZNF200, ZNF205, ZNF207, ZNF211, ZNF212, ZNF213-AS1, ZNF219,
ZNF221, ZNF222, ZNF224, ZNF225, ZNF225-AS1, ZNF226, ZNF227, ZNF24, ZNF25, ZNF25-DT, ZNF263, ZNF266, ZNF267, ZNF268, ZNF271P, ZNF276, ZNF276-AS1, ZNF277, ZNF280B, ZNF283, ZNF292, ZNF295-AS1, ZNF3, ZNF30, ZNF302,
ZNF317, ZNF320, ZNF324, ZNF326, ZNF335, ZNF33B, ZNF341-AS1, ZNF343, ZNF350, ZNF354A, ZNF37A, ZNF385A, ZNF391, ZNF394, ZNF395, ZNF398, ZNF407, ZNF407-AS1, ZNF408, ZNF410, ZNF414, ZNF417, ZNF425, ZNF430, ZNF436-AS1,
ZNF443, ZNF444, ZNF473, ZNF48, ZNF480, ZNF484, ZNF490, ZNF500, ZNF503-AS2, ZNF507, ZNF511, ZNF512, ZNF516, ZNF518A, ZNF519, ZNF527, ZNF532, ZNF543, ZNF547, ZNF548, ZNF551, ZNF564, ZNF565, ZNF566, ZNF566-AS1,
ZNF56P, ZNF572, ZNF573, ZNF574, ZNF575, ZNF576, ZNF579, ZNF580, ZNF581, ZNF585A, ZNF585B, ZNF587B, ZNF593, ZNF594, ZNF594-DT, ZNF597, ZNF598, ZNF599, ZNF609, ZNF613, ZNF614, ZNF615, ZNF618, ZNF622, ZNF624,
ZNF627, ZNF628, ZNF641, ZNF644, ZNF646, ZNF649, ZNF653, ZNF654, ZNF668, ZNF669, ZNF670, ZNF670-ZNF695, ZNF674, ZNF674-AS1, ZNF675, ZNF677, ZNF678, ZNF683, ZNF688, ZNF689, ZNF691, ZNF691-DT, ZNF695, ZNF696, ZNF700,
ZNF704, ZNF708, ZNF714, ZNF721, ZNF724, ZNF738, ZNF747, ZNF747-DT, ZNF76, ZNF770, ZNF775, ZNF776, ZNF782, ZNF79, ZNF791, ZNF799, ZNF8, ZNF8-DT, ZNF8-ERVK3-1, ZNF808, ZNF81, ZNF816, ZNF816-ZNF321P, ZNF821, ZNF839,
ZNF84, ZNF84-DT, ZNF862, ZNF865, ZNF892, ZNF91, ZNFX1, ZNHIT1, ZNHIT2, ZNHIT6, ZNRD2, ZNRF2, ZNRF3, ZP3, ZPR1, ZRANB2, ZRANB2-DT, ZRANB3, ZSCAN16, ZSCAN16-AS1, ZSCAN21, ZSCAN22, ZSCAN25, ZSCAN26, ZSCAN30,
ZSCAN31, ZSWIM1, ZSWIM3, ZSWIM4, ZSWIM6, ZSWIM7, ZSWIM8, ZUP1, ZW10, ZWINT, ZZEF1
